positive regulation of miRNA catabolic process
Bos taurus, Gene Ontology annotations

Any process that activates or increases the frequency, rate or extent of miRNA catabolic process.

Identifier: GO:2000627
Synonyms: positive regulation of microRNA catabolic process
Parent terms: is a positive regulation of catabolic process; is a regulation of miRNA catabolic process; is a positive regulation of miRNA metabolic process
Regulates: positively regulates miRNA catabolic process
Aspect: biological process
Evidence codes: IEA electronic annotation; ISS sequence or structural similarity

Genes annotated directly (3):
- PNPT1 (polyribonucleotide nucleotidyltransferase 1): involved in, IEA
- ZC3H12A (zinc finger CCCH-type containing 12A): involved in, IEA
- ZSWIM8 (zinc finger SWIM-type containing 8): involved in, ISS
